metanephric cap mesenchymal cell proliferation involved in metanephros development
Macaca mulatta, Gene Ontology annotations

The multiplication or reproduction of metanephric cap mesenchymal cells, resulting in the expansion of the cell population. A metanephric cap mesenchymal cell is a mesenchymal cell that has condensed with other mesenchymal cells surrounding the ureteric bud tip.

Identifier: GO:0090094
Parent terms: is a mesenchymal cell proliferation; is a cell proliferation involved in metanephros development; part of metanephric cap morphogenesis
Aspect: biological process
Evidence codes: IEA electronic annotation

Genes annotated directly (1):
- OSR1 (odd-skipped related transcription factor 1): involved in, IEA
